protein-glycine ligase activity, initiating
Bos taurus, Gene Ontology annotations

Catalysis of the posttranslational transfer of a glycine residue to the gamma-carboxyl group(s) of one or more specific glutamate residues on a target protein.

Identifier: GO:0070736
Synonyms: protein glycylase activity, initiating
Parent terms: is a protein-glycine ligase activity
Aspect: molecular function
Evidence codes: IBA biological aspect of ancestor; IEA electronic annotation

Genes annotated directly (1):
- TTLL8 (tubulin tyrosine ligase like 8): enables, IBA; IEA
